# nitrate metabolic process

Organism: Danio rerio
Source: Gene Ontology annotations
Aspect: biological process
Evidence codes: IBA biological aspect of ancestor

The chemical reactions and pathways involving nitrates, inorganic or organic salts and esters of nitric acid.

Genes annotated directly (1):
- marc1 (mitochondrial amidoxime reducing component 1): involved in, IBA

Identifier: GO:0042126
Synonyms: nitrate metabolism
Parent terms: is a oxoacid metabolic process; is a reactive nitrogen species metabolic process
